microRNA set: CDK6
Species: Homo sapiens
Database: miEAA, TransmiR Transcription factors precursor

microRNAs (25):
- hsa-mir-6077
- hsa-mir-4530
- hsa-mir-579
- hsa-mir-3188
- hsa-mir-6775
- hsa-mir-320a
- hsa-mir-2116
- hsa-mir-1226
- hsa-mir-10522
- hsa-mir-612
- hsa-mir-12136
- hsa-mir-10396a
- hsa-mir-5094
- hsa-mir-3190
- hsa-mir-3143
- hsa-mir-5087
- hsa-mir-4485
- hsa-mir-5009
- hsa-mir-10397
- hsa-mir-636
- hsa-mir-663a
- hsa-mir-4263
- hsa-mir-3648-2
- hsa-mir-12133
- hsa-mir-3191
